PMC5578490-pgen.1006879.s017.xlsx-Top ETV1 Downregulated genes-Gene Symbol ETV1
Homo sapiens, Enrichr library Rummagene transcription factors

Study: PMC5578490
Set type: gene sets mined from supplementary tables of open-access papers
Resource: https://rummagene.com/

Genes (748):
AEN SLC35G1 NEURL2 TRMT112 DNAJA3 CHPT1 QPCTL OTUD6A MRPS7 OR14J1 ZNF160 ATAD3A PRSS3P2 H4C9 H2AC21 KIRREL1 SFT2D2 STMP1 OR8D2 STOM NDUFAF4 RRP7A CDCA8 GPR101 DCTN2
RAF1 CCDC71 SULF2 EXOSC4 IKBKE FHL1 CCR10 AADAC NCAPH2 USP17L8 H4C15 TFIP11 ZNF718 PCGF6 PMVK NPTN AOC2 CARS2 UBE2S ZC3H7B ZNF513 IL33R GFER H4C11 ORAI2
DEDD2 LYSET FECH CNP MRPL40 ID1 UBL5 MCAT HDAC3 PUDP KTI12 IGFL4 GTF2H2C DDX54 HSPA2 DSEL ETS1 DUS3L PSMG3 MRPL51 RPLP0 H4C13 FAM43A SELENOO SLC20A1
PHGDH H1-3 H2AC7 CHMP6 LRRC25 SLIT3 MSTO1 MLX THY1 MTHFS IGFBP7 NOG NELFB B3GALT6 PRPF31 PHETA2 DUSP2 HRH2 ERCC6L REEP4 AKR7A2 FBXO25 SVBP LGALS1 H4C8
SDHAF2 RBM19 AP5S1 ELMOD3 CHFR CKS2 SS18L1 FAM229B ELP5 ADNP2 FASTKD4 USP17L6P PET100 TIMM10 MRM1 RPL3 KCNF1 ZNF117 U2AF1 RANBP1 PLEKHO2 NUBP2 OTUD1 SLC7A11 SMARCB1
PLEKHJ1 MRPL48 IGFBP4 POMT2 HAUS8 COQ4 DEFB119 MCRIP1 H3C14 GSC2 GPX1 CNOT9 CCDC8 MSRB2 DPYSL3 CCT7 GET3 PYCR1 FGF2 PSMB6 SLC25A11 TMA7B HMBS RAB32 PRPF19
USP17L22 USP17L1 NQO1 ZNF728 VAMP8 H2BC13 FAM20C MARCKSL1 RHOT2 EIF4G1 IFI44L TAGLN3 WTIP RDX USP17L2 MRPL24 LMAN2 TMEM147 H2BC5 H4C4 TMEM115 RPL30 H1-2 DIPK2B AUP1
TLR4 ALYREF RPL15 AIP TPI1 TK1 PFDN1 DDTL DPM3 HIGD2A JUN HBEGF MRPL37 COX4I1 PDCL3 RPSA2 RPS4X PARL GSDME NSG1 USP17L10 MAOB ZNF585A NMB NUP85
UFC1 H4C12 PRMT6 ELOVL4 LGALS7B TTC9B ZNF585B LSM2 CYP1A1 NANOS1 MSRB3 MTERF1 GLMN ZNF221 ARPC5 S1PR3 TSR3 SPCS2 TUBB2A ZNF112 USP17L21 RNF185 ERH COX6B1 ARFIP2
THOP1 CDC45 VKORC1 CUTA HNRNPA0 ABCG2 USP17L20 NEK7 OR10H3 MTG1 ZNF773 AKR1C3 NFKBIB PIGY FOXF2 SPDYE4 AP1S1 CNTNAP3 FABP5 USP17L17 MED27 SEMA5A DDX28 DUSP1 GTF3C5
TXN2 FGD1 RNF26 RRP8 BYSL MRPS24 PRRX2 EIF3F RRS1 RRP12 USP17L27 BRK1 EEF1E1 MRPL47 EIF3I CNTNAP3C BASP1 BAK1 DUS2 PRDX1 FLNC SPACA9 H2AC12 ATAD3B SLC25A30
CPA4 MILR1 SDHAF3 H4C5 DGCR6L ADSL DUT CCN2 GALR2 MRPL11 PPIF NT5DC2 EVC RPLP0P6 KIF22 PHF5A LMF2 MLXIP CAPZA1 RNF43 MRI1 USP17L3 SGTA NOL12 FEM1A
SEC13 USP41P EREG ZNF419 QRFP FABP5P3 VCAN FBL AKR1C4 USP17L15 FGF5 PCID2 SLC33A2 STAMBPL1 PRDX5 PMM1 SHLD2 ELOF1 NIP7 H2AC4 NKX6-1 SF3B5 MRPL41 SPRYD4 POLR2H
USF1 TAF9B PARVB POU4F1 DDX23 EDEM3 DHRS9 GTF2F1 ISOC2 SUGP1 KCNIP3 ACOT2 TMSB15A ESRRA NARS2 CNTNAP3B THAP11 ZNF284 GTF2H3 PSENEN EIF3D PRAF2 H4C16 MCM2 ETV1
OTUD6B ZNF665 IL1A SMPD2 USP17L13 CTU1 ADRB2 FBXO45 TAS2R3 RCC1L SFPQ DPH2 UPK1B HAX1 DDIT3 SAMM50 KRT80 AMIGO2 LIF NRARP CCNB2 UQCC2 ATF4 RHOXF1 SSNA1
DCTPP1 POM121 CHMP1A IGFL3 ZBTB9 TFAP2C GTF2H2 TSEN54 TIMP4 CLN6 POM121C RPP25 PRELID3A RPSA USP17L7 CCDC137 S100A6 SNRPB HSD17B10 PTPRS PINLYP DNPH1 GTF3C6 MGST1 EZH2
TP53RK YJU2B GINS2 SLC3A2 PYGB TARM1 LDOC1 PDRG1 RAB5IF RPS10 TMA7 GAL3ST3 SDHC TSPYL4 B4GALNT1 DIAPH1 ZNF836 FKBP8 H2BC26 MIS12 H2AX ZNF768 MLH3 VASP TMPRSS11E
AKR1C2 TEAD4 CCDC51 FUOM YDJC MRPS21 H4C6 SACK1D CHAC2 SNRPD2 LIPT2 WDR4 PARK7 HLA-DOB YAE1 BRI3 KLHL21 VHL E2F1 ANXA10 RXFP3 SNAPIN SLC35B2 DNAJB9 USP17L4
NPM3 MYPOP STYXL1 RXRA TUBB4A UBXN1 PELP1 NAXE TMEM98 METTL17 CYB561D2 ZNF732 ZNF880 YARS1 SPRYD3 FOXB1 USP9Y SLC16A9 LHX2 PPRC1 POLDIP3 USP17L24 ARHGAP44 USP17L28 USP17L30
NGDN TMEM208 NMT1 NDUFS3 POMP MRPL14 STC2 OR8B8 B4GALT6 ZNF420 H3C15 ZNF726 ZNF490 DDT TMEM158 ASB1 POLR2L AURKB SLC25A38 SLC16A3 OR10H4 SERF2 PIMREG MRPS11 ADI1
YKT6 VDAC3 IL1B DCTD EXOSC1 DGCR6 UQCRQ POLR1H GAMT HMGA2 ELOVL5 AKR7A3 WHR1 NOP16 GREM2 ZNF90 SPATA18 HAUS1 NAP1L5 NDUFB10 ATP5MJ MYG1 BOP1 FOXRED1 DEPDC1B
MAP2K2 DESI1 PGAM1 NIT2 XAB2 USP17L12 NDUFV2 CENPM GTF2H2C_2 COX5B RPL24 H1-5 GAL H2AC8 MIEF1 RNF180 EFNA5 POLD1 DHRS11 H4C2 SCAMP3 AHCY CAVIN3 ATAD3C TUBA3D
B3GNT9 COX14 ARL9 RPL7 ITFG2 HAS2 PSMA2 USP17L5 PGAM4 PDSS1 ZFP36L1 SLC25A15 RPL27 SPC25 TUBA3C METTL1 INKA1 OXSM TUBB6 AKR7L ENDOG ACOT1 FSCN1 USP17L19 THOC5
DIP2B DDX3Y GNG11 USP17L26 DKK3 HDHD5 MAPKAPK2 SPOUT1 TMEM167B LGALS7 SEC61B AKR1A1 PHPT1 ZC3H10 ATF1 ARMC6 TXNRD2 FBXO5 ARL16 GPR75 DNER ZNHIT2 PRSS2 USP17L29 KCNAB3
MPI FAH UTY RRP7BP DDX39A ZNF708 ANTXR1 ETFB CCDC167 ZNF595 XYLT1 LOXL2 USP17L18 TRA2A ZNF174 DCUN1D3 GOLGA3 DNLZ ARF5 NDUFB11 GPR52 NECTIN1 GNPDA1 PPP1R15A PDXP
POPDC3 ZNF703 MRPL12 FANCE ZSCAN12 MRPS15 ZNF841 AAR2 COX5A H4C14 SPHK1 RPL39L GCLC UCP2 CIB1 BRMS1 H4C1 USP18 FAU SNX17 UQCC3 CD2BP2 PRSS3 MMP1 AGRP
POM121B PRSS1 ZFP37 SCYL1 MANF MAD2L1BP PHLDA3 POLR3K IVL MRGBP LRP3 RRP9 TAX1BP3 NKX1-2 UQCR10 BMERB1 RPP25L DPH7 KAT2A POMGNT2 IGFL2 CA12 HOXA5 PRMT5 PGBD5
MYBBP1A LY6K PFDN5 MLLT1 TRABD H3C13 CD320 ZNF716 MYBL2 LAMTOR5 H2BC11 ADNP H4C3 ILF2 NOC4L SRI GNA15 RANGAP1 CDK4 ATP5ME ZNF347 SELENOW PLEC STAT6 FOXC2
FSTL1 SPARC COASY FNBP1 IFNE GDF15 MAT2B AKR1C1 HIGD2B PXMP2 TTC38 CCN1 DRG1 TDG EMC6 TUSC2 TAS2R10 NDUFB7 TUT1 MFSD2A BNC1 ATXN10 IGFBPL1 G6PC1 PARP1
KLHL28 FHOD1 ZNF267 SCX SLC47A1 TEX10 ZNF711 USP17L25 FIS1 TSPO PTGES2 SPATC1L PLXNA2 RAB35 PYROXD1 MME RAB12 SLC47A2 USP17L11 S100A16 CENPV SNRNP40 GRPR
